GO term: phosphorylation
Species: Xenopus tropicalis
Database: Gene Ontology annotations
Description: The process of introducing a phosphate group into a molecule, usually with the formation of a phosphoric ester, a phosphoric anhydride or a phosphoric amide.
Identifier: GO:0016310
Parent terms: is a phosphate-containing compound metabolic process
Child terms with annotated genes: protein phosphorylation (4); carbohydrate phosphorylation (3)
Aspect: biological process
Evidence codes: ISS sequence or structural similarity

Genes annotated directly (1):
- tollip (toll interacting protein): acts upstream of or within, ISS

Further genes annotated to more specific terms (7):
stk10, melk, galk2, nlk.2, dyrk1a, galk1, rbks
